Organism: Mus musculus
Source: MSigDB 2026.2.Mm, GO molecular function

Members (5):
Gusb, Hyal2, Hyal3, Kl, Ugt1a6a

Gene list: GOMF_GLUCURONIDASE_ACTIVITY
glucuronidase activity
Exact source: GO:0046574
